Structure: pm5
Species: Caenorhabditis elegans
Database: WormBase anatomy annotations
Description: fifth pharyngeal muscle cell layer
Identifier: WBbt:0003737
Parent terms: is a pharyngeal muscle cell; is a syncytium; part of terminal bulb

Genes expressed here (33):
- ace-4 (Carboxylic ester hydrolase): WBPaper00027717
- itr-1 (Inositol 1,4,5-trisphosphate receptor itr-1): WBPaper00003693
- egl-19 (Voltage-dependent L-type calcium channel subunit alpha): WBPaper00002912
- pezo-1 (Piezo-type mechanosensitive ion channel component 1): WBPaper00062438
- myrf-1 (Myelin regulatory factor homolog 1, N-terminal): WBPaper00040293
- cdr-4 (CaDmium Responsive): WBPaper00031378
- cbs-1 (Cystathionine beta-synthase cbs-1): WBPaper00040626
- hlh-2 (Helix-loop-helix protein hlh-2): WBPaper00002826
- nhr-1 (Nuclear hormone receptor family member nhr-1;Nuclear receptor domain-containing protein): WBPaper00066710
- avr-15 (Ig-like domain-containing protein;Neurotransmitter-gated ion-channel transmembrane domain-containing protein): WBPaper00002920
- tbx-2 (T-box protein 2): WBPaper00027631; WBPaper00028546 | enriched, WBPaper00061340
- sulp-3 (Sulfate permease family protein 3): WBPaper00025075
- eat-2 (Neuronal acetylcholine receptor subunit eat-2): WBPaper00006439 | enriched, WBPaper00061340
- ceh-22 (Homeobox domain-containing protein;Homeobox protein ceh-22): WBPaper00002011; WBPaper00005167; WBPaper00006411 | enriched, WBPaper00061340
- ace-1 (Acetylcholinesterase 1): WBPaper00003620
- nas-3 (Zinc metalloproteinase nas-3): WBPaper00035910
- ace-2 (Carboxylic ester hydrolase): WBPaper00006040
- trhr-1 (Thyrotropin-releasing hormone receptor): WBPaper00051195
- pudl-2 (Up-regulated in Daf-2 domain-containing protein): WBPaper00042533
- lam-3 (Laminin subunit alpha lam-3): WBPaper00006014 | enriched, WBPaper00061340
- sap-49 (Splicing factor 3B subunit 4): WBPaper00003326
- ace-3 (Carboxylic ester hydrolase): WBPaper00006040; WBPaper00027717
- eat-5 (Innexin eat-5): WBPaper00034741 | enriched, WBPaper00061340
- pha-2 (Homeobox protein HEX homolog pha-2): WBPaper00024328 | enriched, WBPaper00061340 | uncertain, WBPaper00024328
- aff-1 (Cell fusion protein aff-1): WBPaper00029363
- myo-2 (Myosin-2): WBPaper00002011
- zag-1 (Zinc finger E-box-binding homeobox protein zag-1): uncertain, WBPaper00006104
- inx-11 (Innexin;Innexin-11): WBPaper00034741 | enriched, WBPaper00061340
- let-60 (Ras protein let-60): WBPaper00003049
- ilys-3 (Invertebrate-type lysozyme 3): WBPaper00049981
- nas-15 (Zinc metalloproteinase nas-15): WBPaper00035910
- lev-11 (Levamisole resistant protein 11;Tropomyosin;Tropomyosin isoforms a/b/d/f;Tropomyosin isoforms c/e): WBPaper00004944
- daf-12 (Nuclear hormone receptor HR3;Nuclear hormone receptor family member daf-12): WBPaper00004422

Genes expressed here: WBPaper00005281 (4):
anmt-2, F01F1.2, F54C9.7, rga-3

Genes expressed here: WBPaper00034741 (6):
inx-10, inx-14, inx-3, inx-7, inx-8, inx-9

Genes expressed here: enriched, WBPaper00061340 (293):
abu-14, acr-11, apr-1, asd-2, atz-1, B0511.2, B0554.1, bath-10, bath-15, best-18, bltp-3B, C01A2.1, C04A2.15, C04F12.7, C05A9.2, C05G5.5, C06B8.7, C07C7.1, C08G9.2, C09D4.1, C13F10.6, C14B1.2, C14B9.2, C23H3.2, C27F2.9,
C32B5.18, C32D5.7, C34B2.11, C35A11.2, C35E7.5, C38C3.4, C39B5.2, C45B11.6, C47B2.2, C47D12.4, C53B7.3, C54E4.4, cdh-5, cdh-9, ceh-27, ceh-53, cest-17, cest-35.1, cgt-1, chs-2, chtb-1, chtb-2, chtl-1, chts-1, cka-2,
cld-9, clec-258, clec-259, clik-3, col-176, crld-1, crp-1, ctg-2, cutl-28, cyn-17, D1022.4, D1053.4, D1054.9, D2005.6, dao-6, dhs-25, die-1, dnj-27, dpy-31, dyci-1, EEED8.2, egg-3, elf-1, elo-6, enpl-1,
eps-8, ergi-1, F01F1.15, F07H5.13, F09B12.7, F09E10.6, F11E6.8, F13C5.5, F14B4.1, F17A9.4, F21E9.2, F26E4.7, F26F12.4, F26F2.8, F28B4.4, F28F5.4, F28F5.6, F30H5.3, F31E3.12, F32B5.7, F32D8.5, F36H9.7, F40E10.5, F43D2.6, F49E10.2,
F52F10.2, F53B3.3, F54D5.15, F54E2.2, F55G1.1, F56A8.9, F56C9.8, F56D2.3, F57B1.6, F58D5.2, F59B10.3, fat-5, fbxa-224, fbxc-25, fbxc-34, feh-1, fkh-6, fox-1, frm-2, gadr-3, gldi-7, glit-1, gon-1, gpa-15, gpa-4,
gpa-9, gst-3, gst-7, gtnt-50, H06I04.6, H14A12.3, H27A22.1, him-3, hrpa-2, hsp-3, hyl-1, igcm-1, igcm-3, ina-1, inx-6, itm-2, K01C8.2, K02E10.6, K03B8.6, K04G2.12, K07A1.10, K10D11.7, K10D3.4, K10H10.12, K11G12.6,
K11H12.5, kin-33, klf-2, kpc-1, let-522, lev-10, lgc-11, lhfp-4, lin-12, lron-1, M110.10, M199.7, M6.11, mct-5, mig-13, miga-1, mrpl-24, mrps-26, mxt-1, ncam-1, ncx-2, nep-12, nep-16, nep-21, nex-2,
nhr-133, nhr-194, nhr-206, nhr-207, nhr-209, nhr-21, nhr-56, nmgp-1, nspb-7, nspb-8, nspb-9, nssp-25, oig-3, pash-1, pax-1, pdi-1, pdi-6, pes-4, pha-4, pitr-3, pitr-6, plpr-1, pqn-13, pqn-73, pugs-6,
R01E6.2, R02F11.1, R05D7.3, R09D1.12, R09E10.5, R12C12.5, rabr-1, ret-1, rhi-1, sec-61.A, sel-10, slc-17.8, spi-1, spin-2, spl-2, sptl-2, src-2, srh-42, srt-45, srz-83, str-173, sup-37, T02E9.5, T03F1.6, T06A4.1,
T06C12.12, T07C4.3, T09B4.3, T12G3.4, T14G8.3, T16G12.8, T21D12.7, T23G5.2, T24F1.7, T25G12.11, tag-272, tba-2, tbx-7, tig-2, tir-1, tnc-2, tni-4, tnt-4, tsp-16, ttm-5, ttr-52, twk-11, twk-12, ugt-11, ugt-24,
ugt-57, ugt-61, vacl-14, vav-1, VB0395L.1, W02F12.2, W03F8.6, W04E12.9, W04H10.2, W05B2.2, W06F12.2, W10C8.4, Y113G7B.11, Y17G9A.4, Y18H1A.11, Y37D8A.16, Y43F8B.3, Y46G5A.7, Y46G5A.8, Y49F6C.8, Y54H5A.2, Y59C2A.2, Y61A9LA.7, Y65A5A.1, Y66D12A.24,
Y67D8C.9, Y70C5C.1, Y87G2A.19, zeel-1, zig-4, ZK1290.10, ZK262.2, ZK328.6, ZK512.1, ZK622.4, ZK742.4, ZK809.8, ZK813.6, ZK829.9, ZK836.3, ZK899.2, zmp-2, ztf-16
